Organism: Homo sapiens
Source: Orphanet rare diseases and associated genes

Associated genes (1):
- ARX (aristaless related homeobox): disease-causing germline mutation(s), PMID:11889467

Disease: Partington syndrome
Partington syndrome is a form of syndromic X-linked mental retardation (S-XLMR) characterised by the association of mild to moderate intellectual deficit, dysarthria and dystonic hand movements. So far, less than 20 cases have been described in the literature. The syndrome is caused by mutations in the Aristaless-related homeobox (ARX) gene (Xp22.13). Transmission is X-linked recessive.
Identifier: ORPHA:94083
Parent terms: is a ARX-related epileptic encephalopathy; is a Rare syndromic intellectual disability without multiple congenital anomalies/dysmorphic syndrome
